Organism: Rattus norvegicus
Source: Rat Genome Database disease ontology annotations
Evidence codes: ISO sequence orthology

Genes annotated directly (13):
- Atp1a2 (ATPase Na+/K+ transporting subunit alpha 2): ISO PMID:12953268
- Cacna1a (calcium voltage-gated channel subunit alpha1 A): ISO from ClinVar PMID:10024348; ISO PMID:10408532; ISO from CTD PMID:35115687
- Dbh (dopamine beta-hydroxylase): ISO PMID:17095019
- Dguok (deoxyguanosine kinase): ISO from ClinVar PMID:25741868
- Drd2 (dopamine receptor D2): ISO PMID:9513185
- Hmox2 (heme oxygenase 2): ISO from CTD PMID:35115687
- Ighmbp2 (immunoglobulin mu DNA binding protein 2): ISO from ClinVar PMID:25741868
- Mpped2 (metallophosphoesterase domain containing 2): ISO from CTD PMID:35115687
- Mthfr (methylenetetrahydrofolate reductase): susceptibility, ISO PMID:21635773
- Notch3 (notch receptor 3): ISO from ClinVar PMID:22639698
- Slc25a42 (solute carrier family 25, member 42): ISO from ClinVar PMID:25741868
- Tgfb2 (transforming growth factor, beta 2): ISO from ClinVar PMID:25046559
- Trpv3 (transient receptor potential cation channel, subfamily V, member 3): ISO PMID:22162417

Further genes annotated to more specific terms (2):
- Scn1a (sodium voltage-gated channel alpha subunit 1)
- Wdr45 (WD repeat domain 45)

Disease: migraine with aura
A migraine characterized by migraine headache which is preceded or accompanied by a transient focal neurological phenomenon.
Identifier: DOID:10024
Synonyms: acute onset aura migraine; basilar artery migraine; basilar migraine; basilar migraines; basilar type migraine; Classical Migraine
Parent terms: is a migraine
Child terms with annotated genes: familial hemiplegic migraine (4)
